Gene list: Pre B-Cell Acute Lymphoblastic Leukemia
Species: Homo sapiens
Database: Harmonizome dataset DisGeNET Gene-Disease Associations
Link: https://www.disgenet.org/browser/0/1/0/C0349636
Set type: disease
Association: gene-disease associations curated from genetic association studies
Measurement: genetic association by data aggregation from genome-wide association and other genetic association studies

Genes (86):
THY1, TCF7L1, PDGFRB, CD80, MME, CDC34, TNFRSF13C, CD19, PIK3CD, CD86, IKZF1, CDK4, TCL1B, TP73, SPIB, CXCL12, IGF2BP1, CCN2, IL2RA, PIK3CG, JAK2, BCL2, WT1, SET, NF1,
TCF3, PIK3CB, MYC, PSMD2, TFPT, PBX1, NR3C1, CNTNAP1, UBC, BLNK, CSF2, CD28, ZAP70, CES1, KAT2A, MBL2, CD6, TCL1A, NRAS, IGH, CDK6, RAB5C, IRX3, EVPL, EIF4G2,
ROR1, CDKN2A, ATN1, CD22, VCP, RAG1, MTOR, ABL1, XBP1, CEBPA, JCHAIN, HMGB1, ISG20, IL23A, CFDP1, IGF2BP3, CCND1, MAPRE1, RUNX1, EWSR1, CD24, GEMIN4, FUT4, FCN2, PIK3CA,
FLT3, KMT2A, EPOR, ARHGAP24, CD34, IL3RA, ETV6, ERCC4, IL2, BCR, PAX5
